Organism: Homo sapiens
Source: miEAA, GO Annotations indirect mature

microRNAs (25):
- hsa-miR-130b-5p
- hsa-miR-1470
- hsa-miR-155-5p
- hsa-miR-181a-5p
- hsa-miR-192-5p
- hsa-miR-1976
- hsa-miR-215-5p
- hsa-miR-30a-5p
- hsa-miR-3124-3p
- hsa-miR-3667-3p
- hsa-miR-4279
- hsa-miR-4667-3p
- hsa-miR-4722-3p
- hsa-miR-4740-3p
- hsa-miR-498-5p
- hsa-miR-627-3p
- hsa-miR-642a-5p
- hsa-miR-6727-3p
- hsa-miR-6734-3p
- hsa-miR-6747-3p
- hsa-miR-6778-3p
- hsa-miR-6817-3p
- hsa-miR-6868-3p
- hsa-miR-6873-3p
- hsa-miR-7110-3p

microRNA set: dGTP binding (GO:0032567)
